Organism: Drosophila melanogaster
Source: Alliance of Genome Resources disease annotations
Evidence codes: IEA electronic annotation

Associated genes (5):
- Cat (Catalase): marker via orthology, IEA based on CAT (Hsa)
- CatB (Catalase B): marker via orthology, IEA based on CAT (Hsa)
- CtsL2 (Cathepsin L2): marker via orthology, IEA based on CTSS (Hsa)
- CtsL3 (Cathepsin L3): marker via orthology, IEA based on CTSS (Hsa)
- Hsc70-1 (Heat shock protein 70 cognate 1): implicated via orthology, IEA based on HSPA1B (Hsa)

Further genes annotated to more specific terms (27):
- arg (arginase)
- Arpc2 (Actin-related protein 2/3 complex, subunit 2)
- Cht10 (Chitinase 10)
- Cht11 (Chitinase 11)
- Cht2 (Chitinase 2)
- Cht4 (Chitinase 4)
- Cht5 (Chitinase 5)
- Cht7 (Chitinase 7)
- Cht8 (Chitinase 8)
- Cht9 (Chitinase 9)
- Cyp303a1 (Cytochrome P450 303a1)
- Ho (Heme oxygenase)
- Hrb87F (Heterogeneous nuclear ribonucleoprotein at 87F)
- Hrb98DE (Heterogeneous nuclear ribonucleoprotein at 98DE)
- inaC (inactivation no afterpotential C)
- Jheh1 (Juvenile hormone epoxide hydrolase 1)
- Jheh2 (Juvenile hormone epoxide hydrolase 2)
- Jheh3 (Juvenile hormone epoxide hydrolase 3)
- Klp64D (Kinesin-like protein at 64D)
- nompB (no mechanoreceptor potential B)
- Nos (Nitric oxide synthase)
- phtm (phantom)
- Pkc53E (Protein C kinase 53E)
- Rtel1 (Regulator of telomere elongation helicase 1)
- Snmp1 (Sensory neuron membrane protein 1)
- Snmp2 (Sensory neuron membrane protein 2)
- sr (stripe)

Disease: pneumoconiosis
An interstitial lung disease that is caused by the inhalation of dust.
Identifier: DOID:10316
Synonyms: pneumoconioses
Parent terms: is a interstitial lung disease; is a Lung Injury; is a Occupational Diseases
Child terms with annotated genes: asbestosis (10); berylliosis (1); silicosis (21)
